# L-glutamine:sodium symporter activity

Organism: Danio rerio
Source: Gene Ontology annotations
Aspect: molecular function
Evidence codes: ISS sequence or structural similarity

Enables the transfer of a solute or solutes from one side of a membrane to the other according to the reaction: L-glutamine(out) + Na+(out) = L-glutamine(in) + Na+(in).

Genes annotated directly (1):
- slc38a7 (solute carrier family 38 member 7): enables, ISS

Identifier: GO:0140902
Synonyms: glutamine:sodium symporter activity; sodium:glutamine symporter activity; sodium:L-glutamine symporter activity
Parent terms: is a neutral L-amino acid:sodium symporter activity; is a L-glutamine transmembrane transporter activity; is a alanine:sodium symporter activity
